Organism: Homo sapiens
Source: Harmonizome dataset GeneRIF Biological Term Annotations
Set type: biological term
Association: gene-biological term associations from literature-supported statements describing functions of genes
Measurement: association by literature curation

Genes (19):
- ADIPOQ (adiponectin, C1Q and collagen domain containing)
- CRP (C-reactive protein)
- CXCL13 (C-X-C motif chemokine ligand 13)
- EPHB4 (EPH receptor B4)
- EPOR (erythropoietin receptor)
- ESR1 (estrogen receptor 1)
- ESR2 (estrogen receptor 2)
- FTO (FTO alpha-ketoglutarate dependent dioxygenase)
- GPER1 (G protein-coupled estrogen receptor 1)
- HLA-DRB1 (major histocompatibility complex, class II, DR beta 1)
- ICAM1 (intercellular adhesion molecule 1)
- KIR2DS4 (killer cell immunoglobulin like receptor, two Ig domains and short cytoplasmic tail 4 (gene/pseudogene))
- MMP3 (matrix metallopeptidase 3)
- PLA2G7 (phospholipase A2 group VII)
- RDX (radixin)
- TIMP1 (TIMP metallopeptidase inhibitor 1)
- TNF (tumor necrosis factor)
- TREM1 (triggering receptor expressed on myeloid cells 1)
- UCP2 (uncoupling protein 2)

Gene set: esr
